# IRX6 human tf ARCHS4 coexpression

Organism: Homo sapiens
Source: Enrichr library ARCHS4 TFs Coexp
Set type: genes whose expression correlates most with the named gene across public RNA-seq samples
Resource: http://amp.pharm.mssm.edu/archs4

Genes (299):
TBC1D3G, LY6D, NPPA, TEX55, DNAJB8, C1QTNF1, MCAM, GOLGA6L3P, MGLL, HRC, RBP7, LDHD, CCDC196, SPPL2C, GTF2IP12, GOLGA8F, CIDEC, KRTAP9-4, VN1R32P, SPATA31D4, TNNI3, SPATA31C1, KIF2B, CABS1, AIFM2,
ACOT2, SPATA31F1, CCDC188, LIPE, SCARA5, AOC3, CIMAP1D, AVPR2, PCOLCE2, BTNL9, KRT83, CLEC3B, KRTAP2-1, FP325317.1, PALM2AKAP2, AGPAT2, RP11-457D20.2, GPD1, SPATA31A1, LCE1C, GARIN5B, PLA2G2F, CASQ2, PRELP, KRT28,
THRSP, RP11-486O13.5, PRR30, CRAT, SPEM2, RP11-266L9.3, ITIH5, GARIN1B, ACSBG1, PM20D1, SPRR4, HS3ST6, GPIHBP1, RAPGEF3, MROH5, TESK1, CD300LG, GOLGA6L2, CCDC54, TSKS, LRTM3, RP11-578F21.4, G0S2, C14orf180, RP11-527L4.9,
CHRDL1, BPIFA3, CCDC63, TBC1D28, SPATA31D3, LPL, RP11-402G3.5, FA2H, KRTAP1-3, DGAT2L6, ITGA7, FZD4, TNP1, VEGFB, CFD, FMOD, LEP, RP11-114H24.2, CARD18, TEX44, CAV2, ANGPTL2, FABP9, AQP7, ADCY4,
C20orf141, H1-9P, PRR9, ACACB, AQP5, DUSP21, CST6, RP5-860F19.8, HSPB6, CCDC185, TRIM17, SPATA31C2, KRTAP11-1, FABP4, AC130709.1, PNLIPRP3, RP11-100G15.12, TRIM29, SORBS3, RP11-104H15.12, CCL14, ADH1B, CST13P, ACTL7B, PSAPL1,
RP11-566K19.5, PLIN4, SPEM1, CILP, SOD3, TNP2, NPY6RP, PCSK4, HSPA12B, ALDH2, AQP1, MRAS, C16orf82, RP11-384K6.6, TCHH, ANKRD53, MAP3K6, AADACL3, VSIG8, TNXB, AKAP1, C2orf78, SPATA31E1, AWAT2, DEFB132,
TRARG1, H1-7, C21orf140, CYP4F22, DPT, MYH7B, LGALS12, WFDC5, SPATA3, SPATA31D5P, GOLGA6B, C16orf78, GOLGA6L7, ECHDC3, SRRM5, TBC1D3P1, AL513122.2, PSORS1C2, KIF1C, DNASE1L2, GOLGA6L5P, ADIPOQ, FHL1, RP13-254B10.1, LVRN,
SLFNL1, RAD21L1, TMEM191C, KRT32, KRT79, ECM2, DRICH1, THBS4, PLAAT5, ELOVL3, IL34, FAM153A, TSSK2, SORBS1, SEC14L6, GPAM, PALMD, RNF148, RHOQ, KRTAP4-8, LCE1B, RP11-24M17.5, CALML5, KRT31, KCNK7,
CALR3, CRYAB, TXNDC2, GARIN3, ALOX15B, FAM187B, CD36, BTBD6, HOMER2P2, ZBTB47, LGALS7, CALML3, GTF2IP20, TRIM42, CMA1, TNS2, MYBPC3, TNS1, UBL4B, RETSAT, LORICRIN, BOK, KRT71, TBX1, APOD,
CEBPA, KRT35, GOLGA2P6, HSPB7, FNDC8, KRTAP4-6, CERS3, GOLGA6D, PLAC9, RP5-1052I5.2, GPX4, SPATC1, LY6G6C, SYNPO, CCDC3, RNF151, ADIRF, TSSK1B, FADS2, KRT1, SEMA3G, PNPLA2, MYOZ2, TNN, KRT33A,
NPR1, FBLN2, AKAP4, TBATA, RP11-1379J22.7, AWAT1, TIMP4, LGALS7B, ACTRT2, ALDH3B2, PLIN1, DGAT2, HOMER2P1, RNF133, ASPRV1, RDH5, KRT74, MYO1C, KRT27, SAA1, ODF1, MEOX1, KCNIP2, RP11-404K5.2, SPACA4,
GYG2, SEPTIN4, KRT77, KRTAP9-2, KRT25, ADAM6, CBY2, RP11-483E23.2, CDSN, PPP1R2C, RAMP3, ELOA2, RP11-613H2.1, GOLGA6L10, GOLGA6C, TTLL8, GARIN6, MYZAP, TBC1D3B, PPARG, C3orf22, TSSK6, HR, DMKN
